Organism: Staphylococcus aureus USA300
Source: iModulonDB, dataset staph_precise
Method: independent component analysis of an RNA expression compendium

Member genes:
- USA300HOU_RS00705: hypothetical protein
- sle1 (USA300HOU_RS02340): N-acetylmuramoyl-L-alanine amidase [Cell wall/membrane/envelope biogenesis]
- USA300HOU_RS03030: protein VraX
- yaaH (USA300HOU_RS03595): peptidase M23 [Carbohydrate transport and metabolism]
- USA300HOU_RS03760: hypothetical protein
- clpB (USA300HOU_RS04835): chaperone protein ClpB [Post-translational modification, protein turnover, and chaperones]
- atL (USA300HOU_RS05240): bifunctional autolysin [Carbohydrate transport and metabolism]
- sceD (USA300HOU_RS11320): transglycosylase SceD [Cell wall/membrane/envelope biogenesis]
- scaD (USA300HOU_RS12440): CHAP domain-containing protein [Cell wall/membrane/envelope biogenesis]
- USA300HOU_RS12465: CHAP domain-containing protein [Function unknown]
- cbpD (USA300HOU_RS13795): CHAP domain-containing protein [Function unknown]
- USA300HOU_RS13875: hypothetical protein
- USA300HOU_RS13935: N-acetyltransferase [Function unknown]
- isaA (USA300HOU_RS13940): transglycosylase IsaA [Cell wall/membrane/envelope biogenesis]

iModulon: component 24 iModulon
Function: Autolysin Expression
Category: Biological Enrichment
Overlap with the known regulon: precision 79%, recall 7%
